Organism: Gallus gallus
Source: Gene Ontology annotations
Aspect: biological process
Evidence codes: IEA electronic annotation

Genes annotated directly (2):
- ZDHHC17 (zinc finger DHHC-type containing 17): involved in, IEA
- KIF5B (kinesin family member 5B): involved in, IEA

GO term: regulation of modification of synapse structure, modulating synaptic transmission
Any process that regulates the modification of synaptic structure and as a result regulates synaptic transmission.
Identifier: GO:0098987
Parent terms: is a modulation of chemical synaptic transmission; is a regulation of modification of synaptic structure
